Organism: Homo sapiens
Source: Harmonizome dataset GO Molecular Function Annotations 2023
Set type: molecular function
Association: gene-molecular function associations from curated gene annotations
Measurement: association by literature curation

Genes (11):
PRMT5, PRMT1, PRMT8, NDUFAF7, METTL23, PRMT7, PRMT3, FBXO11, CARM1, PRMT2, PRMT6

Gene set: protein-arginine N-methyltransferase activity
Catalysis of the reaction: S-adenosyl-L-methionine + (protein)-arginine = S-adenosyl-L-homocysteine + (protein)-N-methyl-arginine. (Gene Ontology, GO_0016274)
Link: http://amigo.geneontology.org/amigo/term/GO:0016274
